# SOX11 (SRY-box transcription factor 11)

Organism: Homo sapiens
Source: ChEA3 tissue library, colon
Content: genes co-expressed with the factor in samples of this tissue

Co-expressed genes (300):
ERBB4 B3GAT1 GRIA1 DSCAM DRAXIN TLCD3B RND2 SRGAP3 GPR137C DNMT3A JAKMIP2 SLITRK5 EML6 PAK5 SCRG1 SCN3B FGF12 RGMA LCMT2 ERC2 FBXO15 FGF13 CCDC169 BTBD7P1 RPS4XP5
CASP14 WNK3 TBC1D7 ERVW-1 NXNL2 ZC3H11D ANKRD30A NTRK3 FAM181B RP11-484L7.1 ASIC4 CRB1 CTD-2062F14.2 TOGARAM2 RP11-597G23.1 ZNF780A CDH7 CTCFL TRAPPC3L SLC1A6 ZNF626 LINC02898 GOLGA8IP GLB1L3 OR4A49P
ZNF568 SLC4A8 HTRA4 GLIPR1L2 SLC1A2 KCNH5 RP11-402K9.1 PCDHA4 PCDH15 PRDM14 SPTLC3 SEC14L6 AP003068.18 GBP1P1 ATAD3C OPRM1 CFAP69 POTEC NHLH2 CTD-2206N4.4 TMPRSS11B ZNF542P RP11-574M7.1 UNC45B ZNF493
L2HGDH CACNB4 EFCAB6 ANKRD18B CDK4P1 GRM1 TEX35 PAK3 SNTG1 MCF2L2 SPATA6L AC008132.13 ANKRD20A8P XKR5 SULT1C5P MAGI2 TCAF2 ZKSCAN3 MTCO3P21 EPPIN PPP5D1P FRMPD3 CFAP221 CFAP251 BSND
SRARP SLC22A2 ZYG11A SLC7A14 CLLU1 SRD5A1 PLA2G4D ZFP42 MDGA2 RP11-44F14.1 MGAT4C ADAMTS16 KIR3DX1 ADCY2 AP002962.1 CACNA1A TECRL IQCF3 SLC24A2 ZNF471 RGSL1 PINLYP SFT2D3 C2CD3 KLRD1
ZNF99 PCSK2 CYP46A1 PKD1L2 RCN2 CSMD3 MYO15A RILPL1 KARS1P3 CPAMD8 ZNF835 RP11-805L22.2 ABCC9 CNBD1 PARP15 FRMPD2 KIF6 FYB2 OR7D2 ADAM32 CGA CNDP1 RP5-1000K24.2 YWHAQP5 STRC
CCDC144A PLEKHD1 RP11-536C10.26 ST8SIA5 STK31 FBXO40 DYNAP CHRNB4 TYR UNC13C RP11-484L7.2 AC008072.1 RP11-386I23.1 RP11-583F2.1 GTF2IP7 TMEM213 CPT1C LRRC55 ANKRD7 KCNV1 ATP5F1AP10 SV2C ADCY8 LRRC69 TTC7B
TMC2 TCTN1 AGBL1 DELEC1 ZNF233 CEP89 ZNF385D ZNF419 PGBD2 RP11-99A14.1 GRM6 KCNA7 CTSLP2 ZNF826P TPH2 AP006285.1 AP006285.2 CD300LD RP11-368M16.7 CLN5 C12orf60 ZNF333 TRPM1 CCL16 APELA
LMOD3 RP11-358L22.2 NFX1 FAM153B EFHC1 ORC6 FRRS1L TP63 DRC8 KIN RP1-217P22.2 LRTM3 HRH4 ZNF445 RP11-58E21.1 HYDIN ADGRD2 TNFRSF9 RP11-179A10.2 PTPRT ZNF37BP GNRHR2 ZNF285 STMP1 ANKRD20A3P
SSTR2 ASPA DNAJC18 DRC7 CYB5R5 LCLAT1 CCDC30 AP3B2 NEK5 RP11-31K23.1 A2ML1 ACBD7 RP11-451G4.2 TIGD1 CPN2 WDR17 HTN1 MPPED2 DNAH11 HNRNPA1P54 CFAP206 MYO16 PLA2G2C FAM110D LLNLF-187D8.1
TPRXL SLFN12L C2orf92 RP11-354K4.1 RP11-453N18.1 GPR26 CA14 TTC34 ZNF382 AVL9 NTMT2 AC004076.7 NEGR1 NPAS3 GALR1 AP4S1 BEND6 RP11-455G16.1 DDX4 AC063976.7 ZNHIT3 ANKUB1 CNTN6 ZDHHC15 OR11A1
PDE11A ARMC10 CTD-2554C21.2 BEST3 TMPRSS12 TET1P1 LDHAL6CP MORN3 RP11-111M22.2 DNAH12 FBXO48 CFAP107 TGM5 TRPM8 SCD5 CCDC122 PGBD4 GYG2P1 CFL1P1 ACADL ZNF480 CYP4F8 OPA3 ZNF716 OLA1P3
